Gene set: GARS-DT
Species: Homo sapiens
Database: Enrichr library lncHUB lncRNA Co-Expression
Set type: genes whose expression correlates most with the named gene across public RNA-seq samples
Resource: https://amp.pharm.mssm.edu/lnchub/

Genes (100):
- C6orf163 (chromosome 6 open reading frame 163)
- DDX17 (DEAD-box helicase 17)
- TAS2R20 (taste 2 receptor member 20)
- NPIPB13 (nuclear pore complex interacting protein family, member B13)
- ZNF852 (zinc finger protein 852)
- NPIPB3 (nuclear pore complex interacting protein family member B3)
- SPDYE6 (speedy/RINGO cell cycle regulator family member E6)
- TEX52 (testis expressed 52)
- HNRNPH1 (heterogeneous nuclear ribonucleoprotein H1)
- AGO4 (argonaute RISC component 4)
- KMT2C (lysine methyltransferase 2C)
- SPDYE9 (speedy/RINGO cell cycle regulator family member E9)
- SPDYE5 (speedy/RINGO cell cycle regulator family member E5)
- NAIP (NLR family apoptosis inhibitory protein)
- SHPRH (SNF2 histone linker PHD RING helicase)
- RBM33 (RNA binding motif protein 33)
- LENG8 (leukocyte receptor cluster member 8)
- ATG16L2 (autophagy related 16 like 2)
- TAS2R4 (taste 2 receptor member 4)
- CCDC14 (coiled-coil domain containing 14)
- WDR27 (WD repeat domain 27)
- ANKRD36 (ankyrin repeat domain 36)
- NPIPB8 (nuclear pore complex interacting protein family member B8)
- ZNF81 (zinc finger protein 81)
- RSKR (ribosomal protein S6 kinase related)
- NPIPB4 (nuclear pore complex interacting protein family member B4)
- HMBOX1 (homeobox containing 1)
- SPDYE1 (speedy/RINGO cell cycle regulator family member E1)
- CARD8 (caspase recruitment domain family member 8)
- EBLN2 (endogenous Bornavirus like nucleoprotein 2)
- ZNF808 (zinc finger protein 808)
- ANKRD44 (ankyrin repeat domain 44)
- ZNF26 (zinc finger protein 26)
- RGL4 (ral guanine nucleotide dissociation stimulator like 4)
- RNPC3 (RNA binding region (RNP1, RRM) containing 3)
- RC3H1 (ring finger and CCCH-type domains 1)
- TET2 (tet methylcytosine dioxygenase 2)
- TRIM66 (tripartite motif containing 66)
- NPIPB6 (nuclear pore complex interacting protein family member B6)
- SPDYE2B (speedy/RINGO cell cycle regulator family member E2B)
- ZMYM6 (zinc finger MYM-type containing 6)
- PNISR (PNN interacting serine and arginine rich protein)
- AGO3 (argonaute RISC catalytic component 3)
- SMG1 (SMG1 nonsense mediated mRNA decay associated PI3K related kinase)
- NPIPB2 (nuclear pore complex interacting protein family member B2)
- NKTR (natural killer cell triggering receptor)
- ZNF169 (zinc finger protein 169)
- LRRC37A2 (leucine rich repeat containing 37 member A2)
- ARL17A (ARF like GTPase 17A)
- C2orf92 (chromosome 2 open reading frame 92)
- UBN2 (ubinuclein 2)
- C11orf65 (chromosome 11 open reading frame 65)
- NPIPB5 (nuclear pore complex interacting protein family member B5)
- SPDYE16 (speedy/RINGO cell cycle regulator family member E16)
- BTBD18 (BTB domain containing 18)
- NPIPB9 (nuclear pore complex interacting protein family member B9)
- ANKAR (ankyrin and armadillo repeat containing)
- CD160 (CD160 molecule)
- NUTM2G (NUT family member 2G)
- LRRC37A3 (leucine rich repeat containing 37 member A3)
- TSSK3 (testis specific serine kinase 3)
- NBPF19 (NBPF member 19)
- POU5F2 (POU domain class 5, transcription factor 2)
- VPS13C (vacuolar protein sorting 13 homolog C)
- SREK1 (splicing regulatory glutamic acid and lysine rich protein 1)
- FNBP4 (formin binding protein 4)
- ATM (ATM serine/threonine kinase)
- ZNF546 (zinc finger protein 546)
- GCNT7 (glucosaminyl (N-acetyl) transferase family member 7)
- ZNF141 (zinc finger protein 141)
- DNAH1 (dynein axonemal heavy chain 1)
- N4BP2L2 (NEDD4 binding protein 2 like 2)
- ANKRD36B (ankyrin repeat domain 36B)
- MDM4 (MDM4 regulator of p53)
- ANKRD61 (ankyrin repeat domain 61)
- SPDYE21 (speedy/RINGO cell cycle regulator family member E21)
- RBM5 (RNA binding motif protein 5)
- BTAF1 (B-TFIID TATA-box binding protein associated factor 1)
- CATSPER2 (cation channel sperm associated 2)
- AGAP5 (ArfGAP with GTPase domain, ankyrin repeat and PH domain 5)
- ZNF493 (zinc finger protein 493)
- TSSK4 (testis specific serine kinase 4)
- USP34 (ubiquitin specific peptidase 34)
- LRRC37A (leucine rich repeat containing 37A)
- MYSM1 (Myb like, SWIRM and MPN domains 1)
- ARL17B (ARF like GTPase 17B)
- CCDC200 (coiled-coil domain containing 200)
- INO80D (INO80 complex subunit D)
- CARF (calcium responsive transcription factor)
- OCLM
- ZBTB37 (zinc finger and BTB domain containing 37)
- OGT (O-linked N-acetylglucosamine (GlcNAc) transferase)
- DNHD1 (dynein heavy chain domain 1)
- NR2C2 (nuclear receptor subfamily 2 group C member 2)
- ZNF782 (zinc finger protein 782)
- TNRC6B (trinucleotide repeat containing adaptor 6B)
- SPATA31G1 (SPATA31 subfamily G member 1)
- SPDYE2 (speedy/RINGO cell cycle regulator family member E2)
- DMTF1 (cyclin D binding myb like transcription factor 1)
- BAZ2B (bromodomain adjacent to zinc finger domain 2B)
